Organism: Mus musculus
Source: Rat Genome Database disease ontology annotations
Evidence codes: IMP mutant phenotype; ISO sequence orthology

Genes annotated directly (4):
- Btc (betacellulin, epidermal growth factor family member): ISO PMID:10724350
- Men1 (multiple endocrine neoplasia 1): IMP PMID:20138042; ISO from CTD PMID:17961653
- Slc2a2 (solute carrier family 2 (facilitated glucose transporter), member 2): ISO PMID:12114701; ISO PMID:8421107
- Sstr4 (somatostatin receptor 4): ISO PMID:8132773

Disease: Glucagonoma
An almost always malignant GLUCAGON-secreting tumor derived from the PANCREATIC ALPHA CELLS. It is characterized by a distinctive migratory ERYTHEMA; WEIGHT LOSS; STOMATITIS; GLOSSITIS; DIABETES MELLITUS; hypoaminoacidemia; and normochromic normocytic ANEMIA.
Identifier: DOID:9007821
Synonyms: alpha-Cell Adenoma; alpha Cell Tumor; Glucagonomas; Glucagonoma Syndrome
Parent terms: is a pancreatic endocrine carcinoma
